congenital short bowel syndrome, autosomal recessive
Homo sapiens, GenCC gene-disease validity submissions

Identifier: MONDO:0020718

Genes (1):
- CLMP (CXADR like cell adhesion molecule): moderate (autosomal recessive, Ambry Genetics); strong (autosomal recessive, Labcorp Genetics (formerly Invitae)) PMID:22155368 PMID:23460781; strong (autosomal recessive, G2P) PMID:22155368
